Disease: autosomal recessive chronic granulomatous disease 2
Species: Rattus norvegicus
Database: Rat Genome Database disease ontology annotations
Description: A chronic granulomatous disease characterized by autosomal recessive inheritance that has material basis in mutation in the NCF2 gene on chromosome 1q25.
Identifier: DOID:0070191
Synonyms: autosomal recessive CGD, cytochrome B-positive, type II; autosomal recessive chronic granulomatous disease, cytochrome B-positive, type 2; autosomal recessive chronic granulomatous disease cytochrome b-positive type II; CDG2; CGD2; chronic granulomatous disease due to deficiency of NCF-2
Parent terms: is a autosomal recessive disease; is a chronic granulomatous disease
Evidence codes: ISO sequence orthology

Genes annotated directly (2):
- Ncf2 (neutrophil cytosolic factor 2): ISO from CTD; ISO from OMIM; ISO from ClinVar PMID:10455184
- Ncf1 (neutrophil cytosolic factor 1): ISO from ClinVar PMID:18546332
